microRNA set: Mttp
Species: Rattus norvegicus
Database: miEAA, miRTarBase mature

microRNAs (1):
- rno-miR-30a-5p
